Organism: Aspergillus nidulans FGSC A4
Source: Gene Ontology annotations
Aspect: biological process
Evidence codes: IMP mutant phenotype; ISA sequence alignment

Genes annotated directly (1):
- ANIA_02962 (GABA permease GabA): acts upstream of or within, IMP PMID:375001; ISA PMID:10320578

GO term: gamma-aminobutyric acid transport
The directed movement of gamma-aminobutyric acid (GABA, 4-aminobutyrate), an amino acid which acts as a neurotransmitter in some organisms, into, out of or within a cell, or between cells, by means of some agent such as a transporter or pore.
Identifier: GO:0015812
Synonyms: 4-aminobutanoate transport; 4-aminobutyrate transport; GABA transport
Parent terms: is a amino acid transport; is a carboxylic acid transport; is a nitrogen compound transport
